Organism: Homo sapiens
Source: miEAA, NPInter mature

microRNAs (11):
hsa-miR-130a-3p, hsa-miR-182-3p, hsa-miR-196b-3p, hsa-miR-23a-3p, hsa-miR-23b-3p, hsa-miR-23c, hsa-miR-328-3p, hsa-miR-330-3p, hsa-miR-4458, hsa-miR-4500, hsa-miR-877-3p

microRNA set: RNASEH2B
